GO term: immune response-activating cell surface receptor signaling pathway
Species: Gallus gallus
Database: Gene Ontology annotations
Description: The series of molecular signals initiated by an extracellular ligand binding to a receptor on the surface of a cell, leading to the activation or perpetuation of an immune response.
Identifier: GO:0002429
Synonyms: activation of immune response by cell surface receptor signaling pathway; immune response-activating cell surface receptor signalling pathway
Parent terms: is a immune response-activating signaling pathway; is a immune response-regulating cell surface receptor signaling pathway
Child terms with annotated genes: innate immune response activating cell surface receptor signaling pathway (16); complement receptor mediated signaling pathway (8); Fc receptor mediated stimulatory signaling pathway (4); antigen receptor-mediated signaling pathway (125)
Aspect: biological process
Evidence codes: IEA electronic annotation

Genes annotated directly (1):
- ABL1 (ABL proto-oncogene 1, non-receptor tyrosine kinase): involved in, IEA

Further genes annotated to more specific terms (152):
A0A3Q3ASC7, A0A8V0X4K5, A0A8V0X4T0, A0A8V0X6J6, A0A8V0X6W0, A0A8V0X6W5, A0A8V0XA14, A0A8V0XCU2, A0A8V0XE51, A0A8V0XJ34, A0A8V0XS33, A0A8V0XU73, A0A8V0XYT6, A0A8V0YKA4, A0A8V0YTA4, A0A8V0YZ20, A0A8V0YZA1, A0A8V0YZN7, A0A8V0YZP4, A0A8V0YZS7, A0A8V0YZX2, A0A8V0YZX3, A0A8V0Z0H2, A0A8V0Z0Z1, A0A8V0Z212,
A0A8V0Z6S0, A0A8V0Z7M0, A0A8V1A2V7, BCAR1, BCL2, BG1, BG3, BG5, BG8, BGV, BLEC1, BLEC3, BMX, BTK, BTNL13, BTNL14, BTNL15A, C3AR1, C5AR1, CD14, CD247, CD276, CD28, CD38, CD3E,
CD79B, CD8A, CMKLR1, DENND1B, EIF2B1, EIF2B2, EIF2B3, EIF2B4, EIF2B5, FYB1, FYB2, FYN, GATA3, GPLD1, GRB2, HHLA2, ICOSLG, INFG, IRAK2, ITK, KHDRBS1, KLHL6, LAT2, LCK, LOC100857817,
LOC101747821, LOC101748987, LOC101751912, LOC107049158, LOC107049168, LOC107053306, LOC107053324, LOC121106473, LOC121106480, LOC121106949, LOC121110775, LOC121110778, LOC121113232, LOC121113234, LOC121113327, LOC121113331, LOC121113333, LOC124416945, LOC124417056, LOC415616, LOC427665, LY96, MOG, MYD88, MYO1G,
NCKAP1L, NFATC2, NFKB1, NFKBIZ, NOS2, NR4A3, PCASP1, PDE4B, PDE4D, PIK3AP1, PLEKHA1, PRAM1, PRKCB, PRKCE, PTPN22, PTPRC, RAB11FIP2, RC3H1, RC3H2, RFTN1, RGCC, RIPK2, S100A14, SH2B1, SH2D6,
SIVA1, SKAP1, SLC39A6, SYK, TEC, THEMIS, THY1, TIRAP, TLR4, TNFRSF21, TNIP2, TNIP3, TRAF6, TRIL, TXK, VAV3, VTCN1, WNK1, YLEC12, YLEC44, YLEC46, YLEC50, YLEC53, YLEC62, YLEC8,
ZAP70, ZC3H12A
